# FOXG1 (forkhead box G1)

Organism: Homo sapiens
Source: ChEA3 tissue library, pancreas
Content: genes co-expressed with the factor in samples of this tissue

Co-expressed genes (300):
RPL4P1, TBR1, MIR9-1HG, FAM110D, HNRNPA1P47, SRGAP2B, SLC35G3, RP11-93O17.2, CDKL1, MYADML, SULT1A1, CELF5, SCUBE1, EEF1GP3, EMX2, RP11-534I8.1, ZNF284, EFR3B, RPL7AP69, BRD7P1, RP11-309P22.1, FARSBP1, AC004386.4, RP11-638L3.4, RP11-266E8.2,
TPT1P12, PRAMEF17, VN1R8P, RP11-548N1.1, LARP1BP1, VEZF1P1, RP11-382J24.2, OR7E55P, RP11-159K7.1, SLC25A48, PPP1R12BP1, SDAD1P2, ZNF66, RP11-350G24.2, UBE2HP1, RP6-159A1.2, RP11-480O10.2, GPR85, RPS5P7, AK6P2, RP5-964H19.2, GBP1P1, SEC63P2, RP11-364M6.1, CDY7P,
PSMC1P3, RP11-329N22.2, GNAQP1, PPM1N, MTHFD2P1, RPS3AP46, RP3-455H14.1, CTD-2299E8.1, RP11-472B18.1, RP11-342F17.2, RP11-1217F2.22, RPGRIP1, AC025263.3, RP5-928E24.4, KRTAP5-4, RP11-307L3.2, MTND4P13, GCM1, HMGN1P14, RP11-113I24.1, MTATP8P2, CTD-2062F14.2, RP11-66N5.2, RP4-775C13.1, ZNF736P11Y,
CD3G, ADRB1, CRB1, LMO3, CTAGE12P, OR7E148P, OR8B5P, DNAJB5P1, RPL22P18, CTD-3233P19.8, OR2H2, RP13-383K5.4, CYCSP35, RP11-43P5.1, FGF8, OTUD4P1, MYOG, SALL3, RP11-420K14.1, AC091493.1, TSPY5P, RP11-703I16.3, HTATSF1P1, RP11-104C4.6, PDGFA,
CDC42SE1, AC008686.1, GRM3, ZNF72BP, OR7E21P, MSX1, RPS2P45, OR7E35P, AC090453.1, IMPDH1P6, UBE2NL, RP11-531F16.3, NDUFB4P2, MTND1P14, INTS6, ARIH1, PGBD4, DASS-23B5.1, UBTFL9, RP11-628J14.1, DLX6, MARK2P8, IFNL3P1, RPL23AP19, RPS20P35,
ALG14, RP1-292B18.1, TUBB4BP7, KLLN, RP11-883G10.1, TPT1P11, ERHP1, PPIL6, RP11-532L16.1, ABC7-42418200C9.1, RNASEH2B, TMEM239, YWHAQP7, RP5-994D16.11, LYPD4, SERBP1P1, RHD, WIF1, CT55, AC073264.10, RP11-494M8.1, MTND2P40, AICDA, CMB9-14B22.1, MTND5P21,
SYCP3, KXD1, ZNF92P2, RP11-21G15.1, RPL6P21, PCNX2, PPP1R2B, UBTFL11, HNRNPA1P28, CNR2, CCNDBP1, FUCA1P1, NIFKP4, SDHCP4, RPS3AP5, AC010733.5, RP3-341D10.1, SHLD2P2, FAM76A, RP11-503N18.5, SLC13A1, DCUN1D3, BCDIN3D, GDPGP1, NPM1P14,
TTC39C, CTD-2538A21.1, CIBAR1P1, RP11-39C10.1, PPIAL4G, NT5C3AP1, NPM1P11, KB-1980E6.2, CACNG2, RP11-347H15.2, WNT3, MYO3B, ZNF688, ERBB4, AC004938.5, EYA1, AC073055.2, OPRK1, AC017078.1, ZNF723, MS4A10, HMGB3P5, MARVELD2, RP11-354K4.1, RPL7P36,
RP11-451G4.2, GTF2IRD2P1, CNDP1, SVIL2P, DDX6P2, ZNF285, RP11-473P24.2, RP4-791C19.1, TEX56P, RP4-673D20.6, CCNL2P1, AKAP17BP, PGK1P2, RPL7AP31, RP11-163G10.2, EIF2S2P5, AC108039.1, SHCBP1L, SCRG1, RP11-129B9.1, FGF18, PAX1, USF1, RP11-112N23.1, ELAVL3,
RPS6P21, RHOXF2B, HSP90AB3P, GAN, CD47, RP11-792A8.3, RAD51AP1P1, CSF2RA, RP11-256K7.1, ENO4, RP11-383G6.4, SPMIP2, PMS2P5, IBA57, RP11-608O8.2, RP11-474L11.5, BAG4, SDC3, HNRNPA1P23, ADNP, ZNF733P, ZNF849P, YWHAZP3, RP11-466F5.9, RP11-349N19.2,
FANCD2, AC015688.3, ST13P3, RP11-613H2.2, OFD1P17, RP11-516A11.1, DR1, KLHL34, STAR, NAP1L1P2, ZNF519P3, GSTA9P, GPLD1, SENP2, AC013470.6, TUBBP2, FOXB1, SERAC1, ERVFRD-1, PSG2, RPL7AP64, IL5RA, SLC60A2P1, RP1-34L19.1, KIAA1210,
H2BC26, AC083899.1, LILRA5, TPM4P1, CFAP53, RPL23AP48, RP11-28P17.3, RP11-462L8.2, MS4A2, TNIP3, MTRNR2L4, RP11-359H18.2, BROX, MTND5P29, NDUFAF4P2, HS3ST3B1, EEF1A1P11, RP11-694O4.1, BNIP3P8, KIAA0825, ZNF680P1, RP11-123C21.2, EEF1A1P31, CSRP3, USP44
